Organism: Homo sapiens
Source: miEAA, GO Annotations indirect mature

microRNAs (277):
hsa-miR-4474-3p, hsa-miR-1976, hsa-miR-194-5p, hsa-miR-7150, hsa-miR-1238-3p, hsa-miR-335-5p, hsa-miR-6131, hsa-miR-106a-5p, hsa-miR-130b-3p, hsa-miR-455-3p, hsa-miR-567, hsa-miR-548ak, hsa-miR-4753-3p, hsa-miR-4477b, hsa-miR-4719, hsa-miR-7110-3p, hsa-miR-376a-5p, hsa-miR-575, hsa-miR-5089-3p, hsa-miR-5589-5p, hsa-miR-3666, hsa-miR-6499-3p, hsa-miR-4666a-3p, hsa-miR-548ad-5p, hsa-miR-4776-3p,
hsa-miR-4715-3p, hsa-miR-548bb-5p, hsa-miR-186-5p, hsa-miR-6757-3p, hsa-miR-1827, hsa-miR-1910-3p, hsa-miR-6882-5p, hsa-miR-6883-5p, hsa-miR-5695, hsa-miR-6861-3p, hsa-miR-4318, hsa-miR-378i, hsa-miR-618, hsa-miR-548a-5p, hsa-miR-6134, hsa-miR-548ae-5p, hsa-miR-3690, hsa-miR-297, hsa-let-7b-5p, hsa-miR-5693, hsa-miR-4328, hsa-miR-514a-5p, hsa-miR-4775, hsa-miR-21-5p, hsa-miR-3124-3p,
hsa-miR-670-3p, hsa-miR-378d, hsa-miR-6811-3p, hsa-miR-519a-3p, hsa-miR-4735-3p, hsa-miR-330-3p, hsa-miR-875-5p, hsa-miR-519e-5p, hsa-miR-5579-3p, hsa-miR-197-3p, hsa-miR-4799-3p, hsa-miR-3189-5p, hsa-miR-590-3p, hsa-miR-301b-3p, hsa-miR-802, hsa-miR-218-5p, hsa-miR-6516-5p, hsa-miR-3170, hsa-miR-653-5p, hsa-miR-4756-3p, hsa-miR-183-5p, hsa-miR-376c-5p, hsa-miR-4537, hsa-miR-143-5p, hsa-miR-337-3p,
hsa-miR-7108-5p, hsa-miR-98-5p, hsa-miR-378c, hsa-miR-92a-3p, hsa-miR-149-3p, hsa-miR-378h, hsa-miR-650, hsa-miR-6779-5p, hsa-miR-1261, hsa-miR-193b-5p, hsa-miR-4763-3p, hsa-miR-588, hsa-miR-6873-3p, hsa-miR-5087, hsa-miR-6766-3p, hsa-miR-568, hsa-miR-92a-2-5p, hsa-miR-7977, hsa-miR-4422, hsa-miR-5006-5p, hsa-miR-3663-5p, hsa-miR-519c-3p, hsa-miR-4705, hsa-miR-657, hsa-miR-376c-3p,
hsa-miR-130a-3p, hsa-miR-4799-5p, hsa-miR-1207-5p, hsa-miR-1286, hsa-miR-422a, hsa-let-7a-3p, hsa-miR-515-5p, hsa-miR-6511a-5p, hsa-miR-4638-3p, hsa-miR-548au-5p, hsa-miR-223-5p, hsa-miR-34b-3p, hsa-miR-2053, hsa-miR-548o-3p, hsa-miR-216a-5p, hsa-miR-376b-5p, hsa-miR-4748, hsa-miR-548d-5p, hsa-miR-1273h-5p, hsa-miR-548h-5p, hsa-miR-4445-5p, hsa-miR-301a-3p, hsa-miR-510-3p, hsa-miR-888-3p, hsa-miR-19b-3p,
hsa-miR-548w, hsa-miR-3940-5p, hsa-let-7b-3p, hsa-miR-18b-5p, hsa-miR-6841-5p, hsa-miR-606, hsa-miR-214-5p, hsa-miR-4716-5p, hsa-miR-4443, hsa-miR-3689c, hsa-miR-590-5p, hsa-miR-3662, hsa-miR-375-3p, hsa-miR-130b-5p, hsa-miR-30b-3p, hsa-miR-1202, hsa-miR-196a-5p, hsa-miR-3187-3p, hsa-miR-4284, hsa-miR-548ar-5p, hsa-miR-548au-3p, hsa-miR-876-3p, hsa-miR-1323, hsa-miR-3944-5p, hsa-miR-3192-5p,
hsa-miR-3128, hsa-miR-548c-5p, hsa-miR-3924, hsa-miR-6884-3p, hsa-miR-4254, hsa-miR-378a-3p, hsa-miR-4279, hsa-miR-4760-5p, hsa-miR-873-5p, hsa-miR-6817-3p, hsa-miR-300, hsa-miR-6855-5p, hsa-miR-5186, hsa-miR-591, hsa-miR-4435, hsa-miR-190a-3p, hsa-miR-3689a-3p, hsa-miR-4505, hsa-miR-4781-3p, hsa-let-7f-1-3p, hsa-miR-124-3p, hsa-miR-7158-3p, hsa-miR-155-5p, hsa-miR-6514-3p, hsa-miR-1265,
hsa-miR-4701-5p, hsa-miR-2115-3p, hsa-miR-6785-5p, hsa-miR-7-5p, hsa-miR-576-5p, hsa-miR-129-5p, hsa-miR-519d-5p, hsa-miR-548b-5p, hsa-miR-6793-5p, hsa-miR-4728-5p, hsa-miR-891a-3p, hsa-miR-1468-5p, hsa-miR-95-5p, hsa-miR-4736, hsa-miR-3682-5p, hsa-miR-6799-5p, hsa-miR-378b, hsa-miR-6776-5p, hsa-miR-759, hsa-miR-548aq-5p, hsa-miR-29b-1-5p, hsa-miR-4507, hsa-miR-8061, hsa-miR-381-3p, hsa-miR-5580-3p,
hsa-miR-454-3p, hsa-miR-548am-5p, hsa-miR-548as-5p, hsa-miR-3612, hsa-miR-7856-5p, hsa-miR-548ay-5p, hsa-miR-4758-3p, hsa-miR-8068, hsa-miR-34a-5p, hsa-miR-5787, hsa-miR-508-3p, hsa-miR-383-3p, hsa-miR-34c-5p, hsa-miR-4735-5p, hsa-miR-3922-5p, hsa-miR-548y, hsa-miR-548j-5p, hsa-miR-7705, hsa-miR-4295, hsa-miR-4676-5p, hsa-miR-6742-5p, hsa-miR-3165, hsa-miR-203b-3p, hsa-miR-4782-3p, hsa-miR-132-3p,
hsa-miR-548ap-5p, hsa-miR-4263, hsa-miR-361-5p, hsa-miR-411-5p, hsa-miR-7106-5p, hsa-miR-6847-3p, hsa-miR-378f, hsa-miR-548s, hsa-miR-6790-3p, hsa-miR-3688-5p, hsa-miR-548i, hsa-miR-6509-5p, hsa-miR-6835-3p, hsa-miR-98-3p, hsa-miR-548ab, hsa-miR-548o-5p, hsa-miR-4764-5p, hsa-miR-4280, hsa-miR-3689b-3p, hsa-miR-559, hsa-miR-32-3p, hsa-miR-378e, hsa-miR-6821-3p, hsa-miR-449b-5p, hsa-miR-219a-5p,
hsa-miR-4720-5p, hsa-miR-511-3p, hsa-miR-24-3p, hsa-miR-4666a-5p, hsa-miR-4464, hsa-miR-519b-3p, hsa-miR-6741-5p, hsa-miR-542-3p, hsa-miR-3064-3p, hsa-miR-449a, hsa-miR-18a-5p, hsa-miR-4476, hsa-miR-6876-5p, hsa-miR-3149, hsa-miR-216b-5p, hsa-miR-6780a-5p, hsa-miR-3973, hsa-miR-1277-5p, hsa-miR-3972, hsa-miR-561-5p, hsa-miR-4738-3p, hsa-miR-6868-5p, hsa-miR-5588-5p, hsa-miR-5011-5p, hsa-miR-3665,
hsa-miR-5699-5p, hsa-miR-4722-5p

microRNA set: NAD-retinol dehydrogenase activity (GO:0004745)
